MP_ABNORMAL_PARIETAL_BONE_MORPHOLOGY
Mus musculus, MSigDB 2026.2.Mm, Mammalian Phenotype Ontology

any structural anomaly of either of a pair of membranous bones of the roof of the skull located between the frontal and occipital bones that are large, curved and quadrilateral in outline, articulate with each other at the midline in the sagittal suture, and form most of the superior and lateral aspects of the cranium

Exact source: MP:0000109

Members (65):
- Alkbh1 (alkB homolog 1, histone H2A dioxygenase)
- Alpl (alkaline phosphatase, liver/bone/kidney)
- Alx1 (ALX homeobox 1)
- Alx4 (aristaless-like homeobox 4)
- Ankrd11 (ankyrin repeat domain 11)
- Apaf1 (apoptotic peptidase activating factor 1)
- Atf4 (activating transcription factor 4)
- Baz1b (bromodomain adjacent to zinc finger domain, 1B)
- Bmp1 (bone morphogenetic protein 1)
- Bnc2 (basonuclin zinc finger protein 2)
- Braf (B-Raf proto-oncogene, serine/threonine kinase)
- Chuk (conserved helix-loop-helix ubiquitous kinase)
- Cpap (centrosome assembly and centriole elongation protein)
- Csf1 (colony stimulating factor 1 (macrophage))
- Disp1 (dispatched RND transporter family member 1)
- Dkk1 (dickkopf WNT signaling pathway inhibitor 1)
- Dlx5 (distal-less homeobox 5)
- Dlx6 (distal-less homeobox 6)
- Fbln1 (fibulin 1)
- Fgfr2 (fibroblast growth factor receptor 2)
- Fgfr3 (fibroblast growth factor receptor 3)
- Fkrp (fukutin related protein)
- Flnb (filamin, beta)
- Foxn3 (forkhead box N3)
- Gas1 (growth arrest specific 1)
- Gja1 (gap junction protein, alpha 1)
- Gli2 (GLI-Kruppel family member GLI2)
- Gtf2ird1 (general transcription factor II I repeat domain-containing 1)
- Hcfc1 (host cell factor C1)
- Hectd1 (HECT domain E3 ubiquitin protein ligase 1)
- Hhat (hedgehog acyltransferase)
- Hspg2 (perlecan (heparan sulfate proteoglycan 2))
- Hydin (HYDIN, axonemal central pair apparatus protein)
- Itgb1bp1 (integrin beta 1 binding protein 1)
- Kat6b (K(lysine) acetyltransferase 6B)
- Lmx1a (LIM homeobox transcription factor 1 alpha)
- Lrp5 (low density lipoprotein receptor-related protein 5)
- Lztr1 (leucine-zipper-like transcriptional regulator, 1)
- Mks1 (MKS transition zone complex subunit 1)
- Mmp14 (matrix metallopeptidase 14 (membrane-inserted))
- Mn1 (Mn1 proto-oncogene, transcriptional regulator)
- Msx1 (msh homeobox 1)
- Nell1 (NEL-like 1)
- Nog (noggin)
- Npr2 (natriuretic peptide receptor 2)
- Pdgfra (platelet derived growth factor receptor, alpha polypeptide)
- Ptch1 (patched 1)
- Rogdi (rogdi homolog)
- Rps6ka3 (ribosomal protein S6 kinase A3)
- Runx2 (runt related transcription factor 2)
- Scube1 (signal peptide, CUB domain, EGF-like 1)
- Sf3b4 (splicing factor 3b, subunit 4)
- Sik3 (SIK family kinase 3)
- Ski (ski proto-oncogene)
- Slc10a7 (solute carrier family 10 (sodium/bile acid cotransporter family), member 7)
- Sp3 (trans-acting transcription factor 3)
- Sp8 (trans-acting transcription factor 8)
- Tbx1 (T-box 1)
- Tcof1 (treacle ribosome biogenesis factor 1)
- Tfap2a (transcription factor AP-2, alpha)
- Tgfb2 (transforming growth factor, beta 2)
- Tmem107 (transmembrane protein 107)
- Tnfrsf11b (tumor necrosis factor receptor superfamily, member 11b (osteoprotegerin))
- Wdr19 (WD repeat domain 19)
- Wnt1 (WNT family member 1)
